Organism: Rattus norvegicus
Source: Gene Ontology annotations
Aspect: molecular function
Evidence codes: ISO sequence orthology

Genes annotated directly (2):
- Hdac9 (histone deacetylase 9): enables, ISO
- Hdac2 (histone deacetylase 2): enables, ISO

GO term: histone H4K16 deacetylase activity, hydrolytic mechanism
Catalysis of the reaction: histone H4 N6-acetyl-L-lysine (position 16) + H2O = histone H4 L-lysine (position 16) + acetate. This reaction represents the removal of an acetyl group from lysine at position 16 of the histone H4 protein.
Identifier: GO:0034739
Synonyms: histone deacetylase activity (H4-K16 specific); histone H4-K16 deacetylase activity
Parent terms: is a histone H4K deacetylase activity; is a histone deacetylase activity, hydrolytic mechanism
